Set: TG(20:0/18:3(6Z,9Z,12Z)/20:3n6)
Species: Homo sapiens
Database: Harmonizome dataset HMDB Metabolites of Enzymes
Link: http://www.hmdb.ca/metabolites/HMDB45907
Set type: metabolite
Association: protein-metabolite associations by manual literature curation
Measurement: association by literature curation

Genes (34):
- APOA1 (apolipoprotein A1)
- APOA4 (apolipoprotein A4)
- APOA5 (apolipoprotein A5)
- APOB (apolipoprotein B)
- APOC3 (apolipoprotein C3)
- APOE (apolipoprotein E)
- CD36 (CD36 molecule (CD36 blood group))
- CEL (carboxyl ester lipase)
- CES1 (carboxylesterase 1)
- CETP (cholesteryl ester transfer protein)
- CPT1A (carnitine palmitoyltransferase 1A)
- CPT1B (carnitine palmitoyltransferase 1B)
- CPT2 (carnitine palmitoyltransferase 2)
- DGAT1 (diacylglycerol O-acyltransferase 1)
- DGAT2 (diacylglycerol O-acyltransferase 2)
- LIPA (lipase A, lysosomal acid type)
- LIPC (lipase C, hepatic type)
- LIPE (lipase E, hormone sensitive type)
- LIPF (lipase F, gastric type)
- LIPG (lipase G, endothelial type)
- LPL (lipoprotein lipase)
- MGLL (monoglyceride lipase)
- MOGAT1 (monoacylglycerol O-acyltransferase 1)
- MOGAT2 (monoacylglycerol O-acyltransferase 2)
- MOGAT3 (monoacylglycerol O-acyltransferase 3)
- MTTP (microsomal triglyceride transfer protein)
- P4HB (prolyl 4-hydroxylase subunit beta)
- PLB1 (phospholipase B1)
- PNLIP (pancreatic lipase)
- PNLIPRP1 (pancreatic lipase related protein 1)
- PNLIPRP2 (pancreatic lipase related protein 2 (gene/pseudogene))
- PNPLA3 (patatin like domain 3, 1-acylglycerol-3-phosphate O-acyltransferase)
- PNPLA4 (patatin like domain 4, phospholipase and triacylglycerol lipase)
- SLC27A1 (solute carrier family 27 member 1)
